Organism: Homo sapiens
Source: Harmonizome dataset GeneRIF Biological Term Annotations
Set type: biological term
Association: gene-biological term associations from literature-supported statements describing functions of genes
Measurement: association by literature curation

Genes (8):
NPPA, ACE, AGTR2, FLNA, TBL1Y, ADRB2, MCTP2, ADRB1

Gene set: coarctation
